Bacteroides fragilis NCTC 9343: curated Gene Ontology annotations
Source: UniProt-GOA
Evidence codes: EXP inferred from experiment; IDA direct assay

5'-3' DNA/RNA helicase activity (molecular function, GO:0033678)
- rho (Transcription termination factor Rho): enables, IDA PMID:34023400

aryl-alcohol dehydrogenase (NAD+) activity (molecular function, GO:0018456)
- hdhA (7alpha-hydroxysteroid dehydrogenase): enables, EXP PMID:21600233

beta-glucuronidase activity (molecular function, GO:0004566)
- lacZ_4 (Beta-glucuronidase): enables, EXP PMID:26364932

cellobiose epimerase activity (molecular function, GO:0047736)
- bfce (Cellobiose 2-epimerase): enables, EXP PMID:21539815; enables, EXP PMID:19202279

chenodeoxycholate 7-alpha-dehydrogenase (NAD+) activity (molecular function, GO:0106281)
- hdhA: enables, EXP PMID:14756531

cholate 7-alpha-dehydrogenase (NAD+) activity (molecular function, GO:0008709)
- hdhA: enables, EXP PMID:14756531

dipeptidyl-peptidase activity (molecular function, GO:0008239)
- dpp7 (Dipeptidyl-peptidase 7): enables, IDA PMID:23246913

homoserine O-acetyltransferase activity (molecular function, GO:0004414)
- metAA (Homoserine O-acetyltransferase): enables, EXP PMID:28581482

DNA-templated transcription termination (biological process, GO:0006353)
- rho: involved in, IDA PMID:34023400

peptide catabolic process (biological process, GO:0043171)
- dpp7: involved in, IDA PMID:23246913
